Organism: Homo sapiens
Source: Harmonizome dataset GeneRIF Biological Term Annotations
Set type: biological term
Association: gene-biological term associations from literature-supported statements describing functions of genes
Measurement: association by literature curation

Genes (27):
ADAM12, ADAMTS14, ADRA2A, BDNF, BMP7, CASP8, CNR1, COL14A1, COL27A1, COL5A1, COMP, IL1RN, MIR608, MLANA, MMP3, MPO, MYC, NGF, NOS2, NOS3, TACR1, TH, THBS2, TIMP2, TLR4,
TNC, TNFRSF1A

Gene list: achilles
